# neurodevelopmental

Organism: Homo sapiens
Source: Harmonizome dataset GeneRIF Biological Term Annotations
Set type: biological term
Association: gene-biological term associations from literature-supported statements describing functions of genes
Measurement: association by literature curation

Genes (66):
ADCYAP1, ADCYAP1R1, AHI1, APOE, ASTN2, CCR5, CD38, CDKL5, CGA, CNTNAP2, CXCR4, DISC1, DISP1, DMPK, ELP1, ELP4, EN2, ENO2, FAM124B, FGFR1, FLT1, FMR1, FOXG1, GBA1, GNAO1,
GRIA2, GRIN1, GRIN2A, GRIN2B, GUCY2D, HAX1, HERC2, HIP1, KCTD13, KPNA7, KPTN, LINC00299, MBD5, MECP2, MTHFR, NEUROD2, NLGN4X, NPAS3, NR4A2, NRG1, NRXN1, PAX6, PGF, PHOX2B, PLCH2,
RAPGEF3, RAPGEF4, RBFOX1, RELN, RPGRIP1, SEMA3D, SLC16A2, SOX11, THRA, THRB, TPP2, TRIM32, UBE3A, UFD1, VIP, YWHAZ
